Organism: Mus musculus
Source: miEAA, GO Annotations indirect mature

microRNAs (14):
mmu-miR-148a-3p, mmu-miR-205-5p, mmu-miR-494-3p, mmu-miR-30e-5p, mmu-miR-129-5p, mmu-miR-329-3p, mmu-miR-466l-3p, mmu-miR-874-3p, mmu-miR-3067-5p, mmu-miR-362-3p, mmu-miR-3062-5p, mmu-miR-466i-3p, mmu-miR-3108-5p, mmu-miR-340-5p

microRNA set: neuron projection arborization (GO:0140058)
